Gene list: ONCO-DG-1
Species: Homo sapiens
Database: Enrichr library DepMap WG CRISPR Screens Broad CellLines 2019
Set type: genes whose CRISPR knockout reduces the fitness of a cancer cell line
Resource: https://depmap.org/

Genes (329):
AKT2, LGALS14, LGALS7B, PCNX3, MIEF2, WDR62, UCN, WT1, MRPS28, DPRX, CYB5R4, MRM2, SDHAF1, ZNF793, PARD3, FAM229A, OXA1L, PPP6R3, KMT2B, PDCL, RPUSD3, DSCC1, RPUSD4, USE1, EAF1,
ABCG1, IQCC, DPF1, ATP5MG, RHEB, CS, TBC1D20, EED, ARMC6, YJEFN3, PIK3R1, COG6, LILRB5, COX10, NPIPB5, UPK1A, PEF1, DNM1, ATP5PF, XPR1, NDUFAF1, RBM33, DDX19B, ATP5F1A, NDUFB7,
TSSK3, TBL1XR1, NOSIP, INPP5K, KDM4A, ZNF335, MTRNR2L1, DNMT1, LCN10, NSUN4, ANKRD11, TMEM167A, KIF22, PLEKHG2, REXO2, EID2, MRPS2, NPIPB6, PARD6B, C6orf15, NUBPL, POLR1G, IGFLR1, DMKN, UBE2S,
SPRED3, F3, U2AF1L4, SLC25A28, RBM4, LAIR1, PRP4K, RHOA, HAPLN2, RMND1, TAF1A, SQLE, PAGR1, TJP1, LIN54, CKAP2L, FLII, TUBB4B, PDE12, PHIP, LCN8, ADAT3, NDUFB9, NUP50, CKS1B,
PHF23, SP2, PSENEN, TEKT2, TUBD1, LCMT1, RYR1, FUT2, ADNP, WDR87, NDUFA3, PLEKHF1, PRPF39, MPHOSPH6, SMCR8, UCHL5, MCRS1, ZNF569, TMEM242, AGO1, DUSP11, WDTC1, DDX39B, CDK12, APC,
TIMM17A, RIF1, DPH1, DHX38, PPME1, MAPKAP1, TBC1D10A, KRTDAP, BLOC1S3, TWF1, PSAT1, CTU1, CSNK2A1, APOC1, TRNAU1AP, MRPL24, MCM10, RBX1, C19orf25, TULP1, GTF2H2, EP300, BCAN, TIPRL, PTCD1,
C19orf47, GPR61, NDUFB3, DYRK1B, MRPL48, PIP5K1A, CCDC144A, ZNF469, DNAJA1, XRCC1, SOCS3, AK4, VAC14, BET1, GLRX3, DNAJC19, FDX2, TRNP1, GTF2F1, YPEL1, RAB18, ARF6, MED25, CHTF18, XPOT,
KLF5, UTP6, EXOC2, RELA, SNRPA, FZR1, COX18, GPATCH1, SIRT2, MSL1, CSNK2A3, ASF1B, PRX, PIGH, LRFN1, COX6B1, NCCRP1, CHCHD5, TRIT1, MINDY2, LGALS13, CGB5, ABHD17A, WWTR1, RAB35,
LGALS4, GPI, APLP1, PAX8, CHST4, POLE3, COQ7, ACLY, ZZZ3, ACP7, BRPF1, NDUFS1, INO80B, CA7, LILRB2, FOSL2, INTS12, SLC39A10, CARS2, TFPT, ZNF875, CATSPERG, PALB2, RNASEH2A, ZNF155,
ARID2, CASC3, NDUFS8, TFB1M, WDR59, CUL7, UQCC2, FCGBP, SLC35A1, MTRF1L, ZC3H13, TRUB2, LENG9, RRAGC, SAMD4B, DNAJB6, YWHAZ, KAT6B, SCAF4, LST1, PITRM1, NUFIP1, TAF12, MSRB1, CERCAM,
LIN52, PUM1, TSLIG3C, H2AC14, BRD2, ZNF383, ARID1A, RRAGA, TEFM, SLC30A9, LSM10, MED31, GEMIN2, TRMT6, FBXO7, ELOF1, OPA1, EID2B, CPAMD8, ADAR, ZSWIM7, PLD3, KRT17, SMCHD1, WDR88,
DDX28, EGLN2, TRAPPC2L, CCDC144NL, TRAPPC6A, CSK, SELENOV, LENG1, NFIB, IBA57, ZNF780B, MAEA, OSBP, GADD45GIP1, IER3IP1, DPPA5, GMFG, TBP, CCNE1, GGN, EAPP, TBC1D28, MED24, CEP152, MEN1,
CTDNEP1, CIZ1, PCSK9, ASPM, OGA, CCNP, CD2BP2, VPS72, DLL3, NFATC2IP, GON4L, KCNA10, SMARCA4, SUPT20H, MRPL46, COX11, ATP5PB, ELP4, ASH2L, CPAP, ARHGAP29, TMC4, KMT2D, POLG, NFKBIB,
NPIPA5, PRODH2, ABT1, ZNF133
